# CYCLOPHOSPHAMIDE

Organism: Homo sapiens
Source: Probes & Drugs

Targets (4):
- ALOX15 (arachidonate 15-lipoxygenase): biochemical pActivity 4.4
- KDM4E (lysine demethylase 4E): biochemical pActivity 4.55
- NPSR1 (neuropeptide S receptor 1): biochemical pActivity 5.4
- NR1I2 (nuclear receptor subfamily 1 group I member 2): agonist
